# nonphotosensitive trichothiodystrophy

Organism: Danio rerio
Source: Alliance of Genome Resources disease annotations
Evidence codes: IEA electronic annotation

A trichothiodystrophy characterized by absence of extreme sensitivity to UV radiation.

Associated genes (3):
- tars2 (threonyl-tRNA synthetase 2, mitochondrial): implicated via orthology, IEA based on THS1 (Sce)
- tars1 (threonyl-tRNA synthetase 1): implicated via orthology, IEA based on THS1 (Sce)
- tars3 (threonyl-tRNA synthetase 3): implicated via orthology, IEA based on THS1 (Sce)

Further genes annotated to more specific terms (5):
mars1, gtf2e2, mplkip, rnf113a, aars1

Identifier: DOID:0111867
Synonyms: ABHS; Amish Brittle Hair Brain Syndrome; Amish Brittle Hair Syndrome; BIDS; BIDS BRITTLE HAIR-IMPAIRED INTELLECT-DECREASED FERTILITY-SHORT STATURE SYNDROME; BIDS Syndrome
Parent terms: is a trichothiodystrophy
Child terms with annotated genes: nonphotosensitive trichothiodystrophy 4 (1); nonphotosensitive trichothiodystrophy 8 (1); nonphotosensitive trichothiodystrophy 9 (1); nonphotosensitive trichothiodystrophy 5 (1); nonphotosensitive trichothiodystrophy 7 (1); nonphotosensitive trichothiodystrophy 6 (1)
